Organism: Homo sapiens
Source: miEAA, miRTarBase mature

microRNAs (15):
hsa-let-7f-2-3p, hsa-miR-1229-3p, hsa-let-7f-1-3p, hsa-miR-4660, hsa-miR-3944-5p, hsa-miR-324-3p, hsa-miR-92a-3p, hsa-let-7b-3p, hsa-miR-1185-1-3p, hsa-miR-1185-2-3p, hsa-miR-1301-3p, hsa-miR-98-3p, hsa-miR-4789-5p, hsa-miR-5047, hsa-let-7a-3p

microRNA set: RUVBL2
